Organism: Homo sapiens
Source: KEA3, STRING library
Content: functional partners from STRING

Associated proteins (1283):
A1BG-AS1, ABCA10, ABI1, ABI2, ABI3, ABL1, ABL2, ACAP2, ACP1, ACTL6B, ADAM10, ADCYAP1R1, ADGRG1, AGBL4, AGRN, AIF1L, AJAP1, ALG1, ALG11, ALG1L1P, ALG1L2, ALG2, ALX3, AMFR, AMH,
ANK1, ANK2, ANK3, ANKAR, ANKDD1A, ANKDD1B, ANKEF1, ANKHD1, ANKLE1, ANKRD17, ANKRD44, ANKRD53, ANKRD60, ANKRD61, ANKRD65, ANKS1B, AP3M2, APC, APC2, APP, ARF1, ARF3, ARF4, ARF5, ARF6,
ARHGAP35, ARHGAP39, ARHGEF15, ARHGEF16, ARL1, ARL10, ARL11, ARL13B, ARL14, ARL15, ARL16, ARL17A, ARL17B, ARL3, ARL4A, ARL4C, ARL4D, ARL5A, ARL5B, ARL5C, ARL6, ARL8A, ARL8B, ARL9, ARPC1A,
ARPP21, ASB2, ASB7, ASCL1, ASH1L, ASIC1, ASIC2, ATAD2B, ATCAY, ATF6, ATF6B, ATN1, ATP13A2, ATP13A3, ATP13A4, ATP13A5, ATP1A3, ATP2B1, ATP2B2, ATP2B3, ATP2B4, ATXN2, ATXN2L, AXIN1, AXIN2,
AXL, AZI2, BAZ2A, BCAN, BCL11A, BCL11B, BDNF, BEND4, BIRC6, BLK, BMP10, BMP15, BMP2, BMP3, BMP4, BMP5, BMP6, BMP7, BMP8A, BMP8B, BPTF, BRD7, BRD9, BRSK1, BRSK2,
BUB1B-PAK6, C2orf80, C8B, CABP1, CACNA1B, CACNA1E, CACNA1G, CACNG2, CADM2, CADPS2, CALB1, CALB2, CALM1, CALM2, CALN1, CALY, CAMK1G, CAMK2A, CAMK2B, CAMK2D, CAMK2G, CAMK2N1, CAMK2N2, CAMKV, CAP2,
CASK, CASKIN1, CASKIN2, CBL, CBLB, CBLC, CBLN1, CD4, CDC34, CDC42, CDH1, CDH11, CDH17, CDH2, CDH20, CDH22, CDH6, CDH8, CDH9, CDK12, CDK13, CDK19, CDK5, CDK5R1, CDK5R2,
CDK8, CERS1, CFL1, CFL2, CHD5, CHKA, CHKB, CHL1, CHMP3, CHN1, CHN2, CLIP4, CLK3, CLSTN1, CLSTN2, CLSTN3, CLVS2, CNIH3, CNKSR1, CNKSR2, CNR1, CNTN1, CNTN2, CNTN4, CNTN5,
CNTN6, CPLANE2, CPNE4, CPNE6, CRHR1, CRK, CRKL, CRYM, CSMD3, CSNK1G1, CSNK1G2, CSNK1G3, CSNK2B, CSPG5, CTNNA2, CTNNA3, CTNND1, CTNND2, CTTNBP2, CUL2, CYTIP, CYTL1, DAAM1, DAAM2, DAB1,
DAB2, DBX2, DCC, DCDC2, DCLK1, DCN, DCX, DDR1, DEFA5, DERL1, DERL2, DERL3, DIP2A, DIP2B, DIP2C, DIRAS1, DIRAS2, DIRAS3, DLG1, DLG2, DLG3, DLG4, DLG5, DLGAP1, DLL1,
DLL4, DMC1, DNAH5, DNAH8, DNAJC27, DNAJC6, DOC2B, DOCK3, DOCK4, DOK1, DOK2, DOK3, DOK4, DOK5, DOK6, DOK7, DPY30, DRD3, DSCAM, DSCAML1, DSTN, DUOX1, DUOX2, DUSP26, DVL1,
DVL2, DVL3, DYRK3, EDIL3, EFCAB14, EFNA1, EFNA2, EFNA3, EFNA4, EFNA5, EFNB1, EFNB2, EFNB3, EGF, EGFLAM, EGFR, EIF4G1, EIF4G2, EIF4G3, EIF5A2, ELAPOR2, ELAVL2, ELAVL3, ELAVL4, ELF2,
ELMO2, ELOVL2, EMX2, ENAH, EP300, EPB41L1, EPHA1, EPHA10, EPHA2, EPHA3, EPHA4, EPHA5, EPHA7, EPHA8, EPHB1, EPHB2, EPHB3, EPHB4, EPHB6, EPO, ERAS, ERBB2, ERBB3, ERBB4, ERLEC1,
ERMP1, ETNK1, ETNK2, EVL, EXOSC10, EYS, FAM174C, FAT3, FEZF1, FEZF2, FGD4, FGF12, FGF17, FGF2, FGF8, FGFR1, FGFR2, FGFR3, FGFR4, FGR, FHDC1, FKBP10, FKBP11, FKBP14, FKBP15,
FKBP1A, FKBP1B, FKBP1C, FKBP2, FKBP3, FKBP4, FKBP5, FKBP6, FKBP7, FKBP8, FKBP9, FLRT3, FLT1, FLT3, FLT4, FMN1, FMN2, FMNL1, FN1, FOS, FOXD1, FOXD2, FOXG1, FOXP2, FRAT1,
FRAT2, FRMD3, FRMD5, FRMPD2, FRMPD4, FRS2, FRS3, FYN, FZD1, GABRA5, GABRG1, GABRG2, GAD1, GAD2, GAK, GAPDH, GAS7, GCN1, GDF1, GDF10, GDF11, GDF15, GDF2, GDF3, GDF5,
GDF6, GDF7, GDF9, GEM, GFAP, GIGYF1, GIGYF2, GIT1, GLRB, GNA12, GNA13, GNAO1, GOLPH3L, GOPC, GPHA2, GPM6A, GPN2, GPNMB, GRAP, GRAP2, GRAPL, GRB2, GRIA1, GRIA2, GRIA3,
GRIA4, GRID1, GRID2, GRID2IP, GRIK1, GRIK2, GRIK3, GRIK4, GRIN1, GRIN2A, GRIN2B, GRIP1, GRIP2, GRM1, GRM2, GRM3, GRM4, GRM5, GRM6, GRM7, GRM8, GTPBP4, GUCA1C, GUCY1A2, GYS1,
GYS2, H2AZ1, H2AZ2, HACE1, HAPLN1, HCK, HECTD4, HECW1, HELZ2, HGF, HGS, HIPK3, HIPK4, HMX1, HMX2, HPCA, HPCAL4, HRAS, HSP90AA1, HSP90AB1, HSP90B1, HSPA12A, HSPBP1, HSPG2, HTR1A,
HTR2A, HTR2C, HTR3C, HTR5A, HUNK, IGDCC3, IGF1, IGF2, IGHV3-11, IGHV3-15, IGHV3-43D, IGHV4-38-2, IGLL5, IGSF9B, IHH, IL13, IL16, ILKAP, INF2, INHA, INHBA, INHBB, INHBC, INHBE, INPP5B,
INPP5D, INPP5E, INPP5J, INPP5K, INPPL1, INS, INS-IGF2, IQSEC3, IRS1, IRS2, IRS4, ISL2, ISLR2, ITPKB, ITSN1, ITSN2, JAG1, JPH3, KALRN, KCNC2, KCNH5, KCNIP1, KCNIP3, KCNIP4, KCNJ4,
KCNQ2, KCTD13, KDM6A, KDM6B, KDR, KIAA1614, KIDINS220, KIF16B, KIF1A, KIF1B, KIF21A, KIF2B, KIF3A, KIF3C, KIF5A, KIF5C, KLHL1, KNDC1, KRAS, KRT1, LCK, LDB1, LDB2, LEFTY1, LEFTY2,
LGI3, LHX2, LILRB5, LIMD1, LINGO1, LINGO2, LMTK3, LMX1A, LNX1, LNX2, LOC102724560, LONRF2, LPXN, LRCH4, LRFN2, LRFN5, LRGUK, LRIT1, LRIT3, LRP1B, LRP8, LRRC30, LRRC3B, LRRC4, LRRC4B,
LRRC4C, LRRC7, LRRN1, LRRN2, LRRN3, LRRTM1, LRRTM2, LRRTM3, LRRTM4, LRTM2, LY6H, LYN, MAG, MAGI2, MAGI3, MANEA, MANEAL, MAP1B, MAP2K1, MAP2K2, MAP2K4, MAP2K5, MAP3K15, MAP3K5, MAP3K6,
MAP7D1, MAPK1, MAPK11, MAPK12, MAPK13, MAPK14, MAPK15, MAPK3, MAPK4, MAPK6, MAPK7, MAPRE3, MAST1, MCF2L, MDGA2, MED12, MED12L, MELK, MET, MGAT4D, MIB1, MIB2, MOSPD1, MOSPD3, MPDZ,
MPP2, MPZL1, MRAS, MRPL16, MST1R, MSTN, MTA1, MTA2, MTA3, MTOR, MTRNR2L11, MUSK, MYSM1, NADK2, NALCN, NAP1L2, NAP1L3, NAP1L5, NAPB, NBEA, NCAM1, NCAM2, NCAN, NCK1, NCK2,
NCKAP1, NCKAP1L, NCS1, NDUFB4, NEGR1, NEK3, NELL1, NELL2, NEO1, NEUROD1, NEUROG1, NFASC, NGEF, NGF, NGFR, NHERF1, NHERF2, NHERF4, NHLH1, NHLH2, NIM1K, NKX2-1, NLGN1, NLGN2, NLGN3,
NLGN4X, NME8, NMRK2, NODAL, NOTCH1, NPTX1, NPY, NPY5R, NR2F1, NR4A1, NR4A2, NR4A3, NRAS, NRCAM, NRG1, NRG3, NRP1, NRP2, NRXN1, NRXN2, NRXN3, NT5C, NTF3, NTF4, NTN1,
NTN5, NTNG1, NTNG2, NTRK1, NTRK2, NTRK3, NTSR2, NUMB, NUMBL, OCRL, OGT, OMG, OPCML, OR10A7, OR6C75, OS9, PABPC1L2B, PAG1, PAIP1, PAK1, PAK2, PAK3, PAK4, PAK5, PANK4,
PARD3, PARD3B, PARD6A, PARD6B, PARD6G, PASK, PATJ, PAX2, PAX6, PBRM1, PCDH10, PCDH11X, PCDH15, PCDH19, PCDH20, PCDH7, PCDH9, PCDHA3, PCDHGB4, PCLO, PDE1B, PDGFRA, PDGFRB, PDP1, PDP2,
PDPK1, PDZD11, PDZD2, PDZD4, PDZD7, PDZK1, PDZRN3, PDZRN4, PERP, PFKFB4, PGR, PHKG1, PHLPP2, PICK1, PIDD1, PIGA, PIK3C2A, PIK3C2B, PIK3C2G, PIK3CA, PIK3CG, PIM1, PIM2, PIM3, PIP5K1C,
PKHD1L1, PKLR, PKM, PKN3, PLAC8, PLCB1, PLCB2, PLCB3, PLCB4, PLCD1, PLCD3, PLCD4, PLCE1, PLCG1, PLCG2, PLCH1, PLCH2, PLCL1, PLCL2, PLCZ1, PLXNA1, PLXNA2, PLXNA3, PLXNA4, PLXNB1,
PLXNB2, PLXNB3, PLXNC1, PLXND1, POLR2A, POU1F1, PP2D1, PPEF1, PPEF2, PPFIA2, PPM1A, PPM1B, PPM1D, PPM1E, PPM1F, PPM1G, PPM1K, PPM1L, PPM1N, PPP1CA, PPP1CB, PPP1CC, PPP2CA, PPP2CB, PPP2R2C,
PPP2R5A, PPP2R5B, PPP2R5C, PPP2R5D, PPP2R5E, PPP3CA, PPP3CB, PPP3CC, PPP4C, PPP5C, PPP5D1P, PPP6C, PPTC7, PRDM8, PRKAA1, PRKAA2, PRKAG2, PROC, PRRT3, PSD, PSD2, PSD3, PSEN1, PSMD1, PTEN,
PTK2, PTK2B, PTPN1, PTPN11, PTPN12, PTPN13, PTPN14, PTPN18, PTPN2, PTPN20, PTPN21, PTPN22, PTPN23, PTPN3, PTPN4, PTPN5, PTPN6, PTPN7, PTPN9, PTPRA, PTPRB, PTPRC, PTPRD, PTPRE, PTPRF,
PTPRG, PTPRH, PTPRJ, PTPRK, PTPRM, PTPRN, PTPRN2, PTPRO, PTPRQ, PTPRR, PTPRS, PTPRT, PTPRU, PTPRZ1, PVALB, PXN, QKI, RAB11A, RAB11B, RAB12, RAB14, RAB25, RAB2A, RAB2B, RAB39A,
RAB39B, RAB42, RAB4A, RAB4B, RAB6B, RAB6C, RAB9A, RAB9B, RABGEF1, RABL2A, RABL2B, RAC1, RAC2, RAC3, RAD21, RAD21L1, RAD51, RAD51B, RAD51C, RAD51D, RALA, RALB, RAP1A, RAP1B, RAP2A,
RAP2B, RAP2C, RAPGEF1, RASA1, RASD1, RASD2, RASGRF1, RASGRF2, RASL10A, RASL10B, RASL11A, RASL11B, RASL12, RBFOX1, RBFOX3, RBM15, RBM15B, REC8, RELN, REM1, REM2, RERE, RERG, RERGL, RESP18,
RGS1, RGS10, RGS11, RGS12, RGS13, RGS14, RGS16, RGS17, RGS18, RGS19, RGS2, RGS20, RGS21, RGS3, RGS4, RGS5, RGS6, RGS7, RGS8, RGS9, RHBDL1, RHBDL2, RHBDL3, RHEB, RHEBL1,
RHOA, RHOB, RHOBTB1, RHOBTB2, RHOBTB3, RHOC, RHOD, RHOF, RHOG, RHOH, RHOJ, RHOQ, RHOT1, RHOT2, RHOU, RHOV, RIMS3, RIMS4, RIN3, RINL, RIT1, RIT2, RNASEL, RND1, RND2,
RND3, RNF138, ROBO1, ROBO2, ROBO3, ROBO4, RORA, RPL10, RPL10L, RPS27A, RPS6KC1, RRAD, RRAS, RRAS2, RTN4, RTN4R, RTN4RL1, RUVBL2, RYK, RYR2, SAMD5, SAMSN1, SASH1, SASH3, SCAMP2,
SCN1A, SCN2A, SCOC, SDK1, SDK2, SEC23A, SEC23B, SEMA3A, SEMA3B, SEMA3C, SEMA3D, SEMA3E, SEMA3F, SEMA3G, SEMA4A, SEMA4B, SEMA4C, SEMA4D, SEMA4F, SEMA4G, SEMA5A, SEMA5B, SEMA6A, SEMA6B, SEMA6C,
SEMA6D, SEMA7A, SETBP1, SFN, SGK1, SGK3, SH2B1, SH2B2, SH2D1A, SH2D1B, SH3GL2, SHANK1, SHANK2, SHC1, SHC2, SHC3, SHC4, SHH, SHPRH, SHROOM2, SIL1, SKP1, SLAMF8, SLAMF9, SLC11A1,
SLC11A2, SLC12A5, SLC17A6, SLC17A7, SLC1A1, SLC1A2, SLC1A3, SLC35B1, SLC5A7, SLC9A6, SLF1, SLIT1, SLIT2, SLIT3, SLITRK2, SLITRK3, SLITRK4, SMARCE1, SNAP25, SNAP91, SNCB, SND1, SNRPF, SNTG1, SNTG2,
SOX2, SP9, SPDEF, SPECC1, SPEN, SPRED1, SPRED2, SPRED3, SPTBN2, SRC, SRF, STAM, STAM2, STAT1, STAT2, STAT3, STAT4, STAT5A, STAT5B, STAT6, STK11, STK32A, STK32B, STK32C, STK40,
STKLD1, STMN2, STRADB, STXBP5, STXBP5L, STXBP6, SV2B, SYN1, SYN2, SYNJ1, SYNJ2, SYNJ2BP, SYNPO2, SYP, SYT1, SYT4, TAB1, TAF3, TAF7, TAF7L, TAMALIN, TANC2, TBCA, TBKBP1, TBR1,
TEK, TENM3, TEP1, TGFB1, TGFB2, TGFB3, TIAM1, TIE1, TJP1, TMEM182, TMEM47, TNK1, TNK2, TNKS, TNKS2, TNRC6C, TNS1, TNS2, TNS3, TNS4, TP53RK, TPK1, TPTE, TPTE2, TRAF7,
TRAP1, TRIB1, TRIB2, TRIB3, TRIL, TRIM23, TRIM7, TRNP1, TRRAP, TSSK1B, TSSK2, TSSK3, TSSK4, TSSK6, TTBK1, TTC13, TUBA1A, TUBB2A, TUBB2B, TUBB4A, TYRO3, UAP1, UAP1L1, UBE2A, UBE2B,
UBE2C, UBE2D1, UBE2D2, UBE2D3, UBE2D4, UBE2E1, UBE2E2, UBE2E3, UBE2G1, UBE2I, UBE2J1, UBE2K, UBE2L3, UBE2L6, UBE2N, UBE2O, UBE2R2, UBE2S, UBE2T, UBE2U, UBE2W, UBE2Z, UBR2, UGP2, UNC13A,
UNC13B, UNC13C, UNC5A, UNC5C, UNC5D, USH1C, USP32, USP34, VAC14, VAPA, VAPB, VASP, VAV1, VAV2, VAV3, VEGFA, VIRMA, VLDLR, VPREB1, VPS35, VPS41, VSNL1, VWA3A, WAS, WASL,
WDR64, WDR87, WDR89, WFDC1, WHRN, WNT1, WNT2, WNT3, WNT5A, WNT5B, WNT7A, WTIP, XRCC3, YES1, YWHAB, YWHAE, YWHAG, YWHAH, YWHAQ, YWHAZ, ZBTB20, ZDHHC22, ZFYVE1, ZFYVE19, ZIC1,
ZIC2, ZNF175, ZNF2, ZNF622, ZNF717, ZNF8, ZNF804B, ZPLD1

Kinase: EPHA6 (EPH receptor A6)
